Set: OC315
Species: Homo sapiens
Database: Harmonizome dataset CCLE Cell Line Gene Expression Profiles
Description: disease: cystoadenocarcinoma, high grade papillary serous; G3 FIGO stage III c (Cell Line Ontology, CLO_0008232)
Set type: cell line
Association: gene-cell line associations by differential expression of gene across cell lines
Measurement: gene expression by microarray

High expression (104):
ANKRD2 DCAF12L2 C11orf40 ATRIP WDR25 SHB TMEM50A C15orf32 MYRF OR2L13 DAGLA VCF2 LYPD6B RPAP2 DCDC2 M1AP NPRL3 SLC39A10 TAFA4 HOXA5 DSCAML1 LRRN4 GAL3ST1 SEC14L4 DCAF12L1
PPME1 PRR5 JPT2 WDFY3-AS2 NDUFB10 PCDHA6 WWC1 CTNNAL1 NDST1 BEGAIN HDX MAGEE1 RNF145 MSH4 VSTM1 LOC100506498 SBNO2 DNAJC30 NCOR2 KRTDAP F9 NDUFV3 BIRC2 INTS4P1 PEX14
INSL3 HOXA2 NHS ZBED11 LCN1 ZNHIT6 OR3A2 LOC388780 C2CD3 BCAR1 KAAG1 EPHA6 PFKP NUDCD2 LRRFIP1 LOC100506082 PAX1 NUDT10 TTC27 TMSB15B SUGT1 USP43 RPE65 CRYBA1 PTGES
ZNF326 STYXL1 CASC2 GPALPP1 FZD9 PSORS1C3 GARIN5B LOC100507462 EDN2 GLMN TRNP1 INF2 BCAR3 AFDN-DT NUAK2 WNT2B MYF5 ATP5PO FHDC1 KDM4D TMEM52B NCS1 RBBP7 PNPLA4 LOC100507562
PRICKLE3 IL27 SPTLC2 MTCL1

Low expression (122):
- PER2 (period circadian regulator 2)
- DPP8 (dipeptidyl peptidase 8)
- CAPN8 (calpain 8)
- ESM1 (endothelial cell specific molecule 1)
- SPAG9 (sperm associated antigen 9)
- BFAR (bifunctional apoptosis regulator)
- PGLYRP2 (peptidoglycan recognition protein 2)
- METTL14 (methyltransferase 14, N6-adenosine-methyltransferase non-catalytic subunit)
- FSCB (fibrous sheath CABYR binding protein)
- CHRM5 (cholinergic receptor muscarinic 5)
- NPBWR2 (neuropeptides B and W receptor 2)
- GLB1L3 (galactosidase beta 1 like 3)
- ATP6V0D2 (ATPase H+ transporting V0 subunit d2)
- SEC31A (SEC31 homolog A, COPII component)
- D21S2088E (D21S2088E)
- INMT (indolethylamine N-methyltransferase)
- SBSPON (somatomedin B and thrombospondin type 1 domain containing)
- PRKG2 (protein kinase cGMP-dependent 2)
- LOC284933
- CEACAM7 (CEA cell adhesion molecule 7)
- SLC13A4 (solute carrier family 13 member 4)
- LOC284661
- MS4A5 (membrane spanning 4-domains A5)
- IL4 (interleukin 4)
- OR5I1 (olfactory receptor family 5 subfamily I member 1)
- KL (klotho)
- FAM20B (FAM20B glycosaminoglycan xylosylkinase)
- DDO (D-aspartate oxidase)
- TMEM101 (transmembrane protein 101)
- SMAP1 (small ArfGAP 1)
- AIP (AHR interacting HSP90 co-chaperone)
- SP1 (Sp1 transcription factor)
- SERPINB10 (serpin family B member 10)
- REG1B (regenerating family member 1 beta)
- KCNH5 (potassium voltage-gated channel subfamily H member 5)
- CDKN1A (cyclin dependent kinase inhibitor 1A)
- IL3 (interleukin 3)
- ACSL6 (acyl-CoA synthetase long chain family member 6)
- AZU1 (azurocidin 1)
- DPH3P1 (diphthamide biosynthesis 3 pseudogene 1)
- LGALS14 (galectin 14)
- BPIFA4P (BPI fold containing family A member 4, pseudogene)
- MORC1 (MORC family CW-type zinc finger 1)
- KRT78 (keratin 78)
- PPEF2 (protein phosphatase with EF-hand domain 2)
- EML4 (EMAP like 4)
- OR51E1 (olfactory receptor family 51 subfamily E member 1)
- MARCHF10 (membrane associated ring-CH-type finger 10)
- SLCO2A1 (solute carrier organic anion transporter family member 2A1)
- PSG2 (pregnancy specific beta-1-glycoprotein 2)
- ARMH1 (armadillo like helical domain containing 1)
- LTN1 (listerin E3 ubiquitin protein ligase 1)
- B2M (beta-2-microglobulin)
- LINC00862 (long independently transcribed non-coding RNA 862)
- BCL6B (BCL6B transcription repressor)
- CLCA1 (chloride channel accessory 1)
- LOC400794
- CCL1 (C-C motif chemokine ligand 1)
- UNC13A (unc-13 homolog A)
- CES4A (carboxylesterase 4A)
- SLC5A8 (solute carrier family 5 member 8)
- MXD1 (MAX dimerization protein 1)
- OR5K1 (olfactory receptor family 5 subfamily K member 1)
- IL1RAPL2 (interleukin 1 receptor accessory protein like 2)
- FABP3 (fatty acid binding protein 3)
- RIOK3 (RIO kinase 3)
- STMN4 (stathmin 4)
- CSMD1 (CUB and Sushi multiple domains 1)
- KEL (Kell metallo-endopeptidase (Kell blood group))
- REXO6P (RNA exonuclease 6, pseudogene)
- APOD (apolipoprotein D)
- TGM3 (transglutaminase 3)
- GABRR3 (gamma-aminobutyric acid type A receptor subunit rho3)
- PSORS1C2 (psoriasis susceptibility 1 candidate 2)
- CSRNP3 (cysteine and serine rich nuclear protein 3)
- LINC00161 (long independently transcribed non-coding RNA 161)
- GAS8-AS1 (GAS8 antisense RNA 1)
- ROCK2 (Rho associated coiled-coil containing protein kinase 2)
- PWRN2 (Prader-Willi region non-protein coding RNA 2)
- P2RX1 (purinergic receptor P2X 1)
- BTN1A1 (butyrophilin subfamily 1 member A1)
- ETV3 (ETS variant transcription factor 3)
- LOC340074
- TYRO3P (TYRO3P protein tyrosine kinase pseudogene)
- FCAR (Fc alpha receptor)
- OPRPN (opiorphin prepropeptide)
- HSPB7 (heat shock protein family B (small) member 7)
- SPATA18 (spermatogenesis associated 18)
- CPT1A (carnitine palmitoyltransferase 1A)
- ANKRD30B (ankyrin repeat domain 30B)
- TEKT2 (tektin 2)
- SPANXA2-OT1 (SPANXA2 overlapping transcript 1)
- RSPH6A (radial spoke head 6 homolog A)
- ADH1B (alcohol dehydrogenase 1B (class I), beta polypeptide)
- ANKRD34A (ankyrin repeat domain 34A)
- PTH2R (parathyroid hormone 2 receptor)
- STX16 (syntaxin 16)
- RYR3 (ryanodine receptor 3)
- ZDHHC15 (zDHHC palmitoyltransferase 15)
- CDK5R2 (cyclin dependent kinase 5 regulatory subunit 2)
- ABCF1 (ATP binding cassette subfamily F member 1)
- IFNA10 (interferon alpha 10)
- C3orf85 (chromosome 3 open reading frame 85)
- GSTA3 (glutathione S-transferase alpha 3)
- GOLGA3 (golgin A3)
- FGF5 (fibroblast growth factor 5)
- STK24 (serine/threonine kinase 24)
- PPTC7 (protein phosphatase targeting COQ7)
- SUCNR1 (succinate receptor 1)
- PLEKHB2 (pleckstrin homology domain containing B2)
- PIAS1 (protein inhibitor of activated STAT 1)
- CCT7 (chaperonin containing TCP1 subunit 7)
- RAB37 (RAB37, member RAS oncogene family)
- FERMT3 (FERM domain containing kindlin 3)
- AADACL2 (arylacetamide deacetylase like 2)
- LINC01549 (long independently transcribed non-coding RNA 1549)
- MRFAP1L1 (Morf4 family associated protein 1 like 1)
- SBNO1 (strawberry notch homolog 1)
- RFPL1S (RFPL1 antisense RNA 1)
- NTRK3 (neurotrophic receptor tyrosine kinase 3)
- ZNF385C (zinc finger protein 385C)
- SLC5A5 (solute carrier family 5 member 5)
